Transcription factor: CHCHD3 (coiled-coil-helix-coiled-coil-helix domain containing 3)
Species: Homo sapiens
Database: ChEA3 tissue library, upper GI
Content: genes co-expressed with the factor in samples of this tissue

Co-expressed genes (300):
SMC2, DDX12P, RBMXP4, NSMCE4A, CBX1P2, CHAF1A, NKD2, TGDS, RP11-22B23.1, ASF1B, NME9, H4C12, PRR16, GEMIN5, CAV3, RP11-196I18.3, CHEK1, RP5-882O7.1, HOMER3, CCNB2P1, OR7E154P, LCE2B, RSL24D1P8, KARS1, ZNF496,
RBAK, RHEBP2, PXMP2, CUTC, MSH2, SALL4P5, NAP1L1P3, DPH2, NEK9, AC010132.11, RPL35P1, AC098828.3, KISS1, FANCI, AP004290.1, RP11-77O7.1, RPL23AP29, H2AC9P, AC007000.10, CLIC1P1, POMC, HNRNPA1P47, S100G, FOLR3, PTS,
RP11-395P16.1, RP11-632K20.7, POMP, RTF2, RP11-290D2.5, DNAJC19P6, RP11-654E17.2, RP11-553N16.1, RP11-420K10.1, CTD-2528L19.4, CTD-2235C13.1, TRIM60P14, RP11-448N11.2, RPSAP74, OR7E109P, RP11-551L14.7, RP11-471G13.5, WDHD1, KRR1P1, UBQLN4, PRPF4, SEPHS1, FBLN7, FAM86LP, RP3-337H4.6,
AL031664.1, DLD, RP11-3K24.3, CLDN6, APOOP5, SLC25A52, ACAD9, PSMG1, PRPF38B, PTGER1, CEP70, EIF2B5, SNRPF, TMEM98, TYW1B, RP11-481K9.4, PCGF1, TMEM109, BRINP2, H2AC18, MTATP6P27, TRIL, KIF23, POLA2, MEX3B,
TYMS, ZNF143, RP5-1068B5.1, RPL7P15, HS6ST2, ENOX2, AC037459.4, ZWINT, CD320, SLC9B2, MLH1, RPL5P22, GGH, KIF15, WI2-89927D4.1, PMS2P2, HINT2, POLL, NTS, UBE2E3, RP11-641C17.2, MZT2A, RPS24P18, RP3-417G15.1, FAM133B,
NEMP1, RP11-133N21.7, CREB3L2, CSPG5, SUCLG2, STIM2, RPL10P14, GCLM, RP11-292B8.2, NUDCD3, RPL35P9, PTGES3, SELENOV, GLT8D2, HMGN1, CWC27, RP11-298A10.1, SPATA7, ORM2, RTN4IP1, CT45A7, RPL23AP97, RAB13, TMEM64, TPR,
LMAN2L, ZNF385B, SUCLA2P1, TSHZ2, RPL37, RFC2, IL27RA, ATAD2, FTH1P1, SLC25A3, CNOT7P2, ZNF8-ERVK3-1, MTCYBP4, RRM2, BRAF, ZNG1B, MAP3K7, MYH4, SCO2, RBP1, NPM1P18, SCRT2, FAM186A, RPL36AP10, DNAJC11,
RP5-878I13.1, HELLS, MRPS7, RARS1P1, RPL10AP5, ATRIP, ATP5PDP4, SYT15, OTUD3, RPS4X, RPL7AP60, RPL12P30, CNOT3, RPL10P15, RFC1, IL1RAPL2, H2AC20, PRR5L, RP1-130H16.18, ROM1, LNP1, AMOT, CCDC15, KIF25, RP11-266L9.4,
DNMT1, DHRS3, RP11-365D9.1, RP11-777F6.3, RP11-392P7.1, AC011933.2, TFPT, RP11-12M9.3, SLC66A1, RNF111, GPR153, RNASEH1, RPS20P33, E2F8, ORC1, RP11-44F21.4, AP000281.1, CHSY1, RP1-152L7.8, PCMTD1P2, SHROOM2, ZNF271P, CENPO, FIRRM, ZBP1,
ZNF787, CCND1, CDK11B, SMC1A, AP002381.2, HPS3, C1GALT1C1L, ZIC4, RP4-706A16.3, CTC-260E6.9, RP11-571F15.2, INTS10, PRIM1, FSD1L, TCN2, GTF3A, NCLN, CNTN2, SINHCAFP2, EXO1, AC092569.2, SSX2IP, NKAPD1, NDUFA6, ARL6IP6,
ZNF887P, PRKAA1, AC019050.1, HSPB1P1, RP5-1052I5.2, H4C3, CNTNAP3P1, YIPF1, FEZF1, MACROD1, RP11-456P18.2, SMARCAD1, ARSI, RPL4P6, FOXP2, APH1B, CKAP2L, ZNF398, KRT42P, PITHD1, ANXA7, ARK2C, WTAPP1, TXNL4B, NDUFA3P3,
RP3-405J10.5, ANP32BP3, PLPP5, ZFP69, SAE1, RPS7P5, GNG12, CCDC59, AC007969.5, RP11-170M17.2, KIF22, TMED7, NIPAL4, CHEK2, COA6, CYP4F62P, COMMD10, DEK, MFAP4, AGA, DACH2, EMC3, IQCB1, TMEM243, TAF6L
